Wnt-protein binding
Homo sapiens, Gene Ontology annotations

Binding to a Wnt-protein, a secreted growth factor involved in signaling.

Identifier: GO:0017147
Parent terms: is a protein binding
Aspect: molecular function
Evidence codes: IBA biological aspect of ancestor; IDA direct assay; IEA electronic annotation; IPI physical interaction; ISS sequence or structural similarity; NAS non-traceable author statement; TAS traceable author statement

Genes annotated directly (31):
- APCDD1 (APC down-regulated 1): enables, IDA PMID:20393562; IEA; IBA
- APCDD1L (APC down-regulated 1 like): enables, IEA
- CTHRC1 (collagen triple helix repeat containing 1): enables, IEA
- FRZB (frizzled related protein): enables, NAS (part of negative regulation of Wnt signaling pathway) PMID:24431302; ISS; IBA; IEA
- FZD1 (frizzled class receptor 1): enables, IPI with WNT2 PMID:10557084; IPI with UniProtKB:P22725 PMID:10557084; IPI with WNT3 PMID:10557084; NAS (has input WNT1; part of canonical Wnt signaling pathway) PMID:23461676; 2 more
- FZD10 (frizzled class receptor 10): enables, IBA; IEA
- FZD2 (frizzled class receptor 2): enables, NAS (part of Wnt signaling pathway, planar cell polarity pathway; has input WNT11; part of Wnt signaling pathway, planar cell polarity pathway; has input WNT5A) PMID:24431302; IBA
- FZD3 (frizzled class receptor 3): enables, IPI with WNT2 PMID:19038973; NAS (part of Wnt signaling pathway, planar cell polarity pathway; has input WNT11; part of Wnt signaling pathway, planar cell polarity pathway; has input WNT5A) PMID:24431302; IBA
- FZD4 (frizzled class receptor 4): enables, TAS PMID:18234671; TAS (has input WNT5A) PMID:25424568; IBA; IEA
- FZD5 (frizzled class receptor 5): enables, IPI with UniProtKB:Q98SN7 PMID:12490564; IPI with WNT7A PMID:12857724; IPI with WNT5A PMID:18174455; TAS PMID:18234671; 3 more
- FZD6 (frizzled class receptor 6): enables, NAS (part of Wnt signaling pathway, planar cell polarity pathway; has input WNT11; part of Wnt signaling pathway, planar cell polarity pathway; has input WNT5A) PMID:24431302; IBA; IEA; ISS PMID:15265686
- FZD7 (frizzled class receptor 7): enables, IPI with WNT3 PMID:18313787; NAS (part of Wnt signaling pathway, planar cell polarity pathway; has input WNT11; part of Wnt signaling pathway, planar cell polarity pathway; has input WNT5A) PMID:24431302; IBA
- FZD8 (frizzled class receptor 8): enables, IBA; IEA
- FZD9 (frizzled class receptor 9): enables, IPI with WNT2 PMID:19038973; IBA
- LRP5 (LDL receptor related protein 5): enables, IPI with UniProtKB:P04426 (part of Wnt signaling pathway) PMID:11336703; TAS PMID:22988876; IEA; ISS
- LRP6 (LDL receptor related protein 6): enables, IPI with UniProtKB:P04426 PMID:11029007; IPI with UniProtKB:P27467 PMID:12897152; IPI with UniProtKB:O35468 PMID:20093360; IPI with WNT3A PMID:20093360; 2 more
- MUSK (muscle associated receptor tyrosine kinase): enables, IBA
- PORCN (porcupine O-acyltransferase): enables, IBA
- PTPRO (protein tyrosine phosphatase receptor type O): enables, ISS; IBA; IEA
- RECK (reversion inducing cysteine rich protein with kazal motifs): enables, IEA
- ROR1 (ROR family WNT receptor 1): enables, IPI with WNT5A PMID:18287027; IBA; IEA
- ROR2 (ROR family WNT receptor 2): enables, IPI with WNT5B PMID:19486338; IBA; IEA
- RYK (receptor like tyrosine kinase): enables, NAS PMID:20004982; ISS
- SFRP1 (secreted frizzled related protein 1): enables, IPI with WNT2 PMID:10347172; IPI with UniProtKB:P09615 PMID:10660608; IDA PMID:17462603; IPI with UniProtKB:P22725 PMID:17462603; 5 more
- SFRP2 (secreted frizzled related protein 2): enables, NAS (part of negative regulation of Wnt signaling pathway) PMID:24431302; IBA; IEA
- SFRP4 (secreted frizzled related protein 4): enables, IDA PMID:17462603; IPI with UniProtKB:P27467 PMID:17462603; NAS (part of negative regulation of Wnt signaling pathway) PMID:24431302; IBA
- SFRP5 (secreted frizzled related protein 5): enables, NAS (part of negative regulation of Wnt signaling pathway) PMID:24431302; IBA
- TRABD2A (TraB domain containing 2A): enables, IDA PMID:22726442
- TRABD2B (TraB domain containing 2B): enables, IDA PMID:22726442; IPI with UniProtKB:P28026 PMID:22726442; IBA
- WIF1 (Wnt inhibitory factor 1): enables, NAS (part of negative regulation of Wnt signaling pathway) PMID:24431302
- WLS (Wnt ligand secretion mediator): enables, IPI with WNT3A (occurs in endoplasmic reticulum) PMID:24768165; IEA; IBA; ISS PMID:16678095
